microRNA set: Bcl2l1
Species: Rattus norvegicus
Database: miEAA, miRTarBase mature

microRNAs (1):
rno-miR-98-5p
